TG(24:0/22:6(4Z,7Z,10Z,13Z,16Z,19Z)/18:4(6Z,9Z,12Z,15Z))
Homo sapiens, Harmonizome dataset HMDB Metabolites of Enzymes

Link: http://www.hmdb.ca/metabolites/HMDB47695
Set type: metabolite
Association: protein-metabolite associations by manual literature curation
Measurement: association by literature curation

Genes (34):
CPT2, CETP, MGLL, LIPE, DGAT2, LIPF, APOB, LIPA, LIPC, LPL, PNPLA4, MOGAT1, APOA1, CEL, LIPG, APOC3, PLB1, DGAT1, SLC27A1, MOGAT2, APOA4, PNLIPRP1, CES1, P4HB, CPT1A,
MTTP, MOGAT3, PNLIPRP2, CD36, PNLIP, APOA5, CPT1B, PNPLA3, APOE
